cytoplasmic microtubule plus-end
Candida dubliniensis CD36, Gene Ontology annotations

Any microtubule plus-end that is part of a cytoplasmic microtubule.

Identifier: GO:1904511
Synonyms: growing microtubule plus end of cytoplasmic microtubule; microtubule plus end of cytoplasmic microtubule; microtubule plus-end of cytoplasmic microtubule
Parent terms: is a microtubule plus-end; part of cytoplasmic microtubule
Aspect: cellular component
Evidence codes: IEA electronic annotation

Genes annotated directly (3):
- CD36_87640 (uncharacterized protein): located in, IEA
- KIP2 (Kip2p): located in, IEA
- CD36_34770 (uncharacterized protein): located in, IEA
